vasoconstriction of artery involved in baroreceptor response to lowering of systemic arterial blood pressure
Mus musculus, Gene Ontology annotations

A process that is triggered by vasomotor excitation and results in a decrease in the diameter of an artery during the baroreceptor response to decreased blood pressure.

Identifier: GO:0001987
Parent terms: is a vasoconstriction; part of baroreceptor response to decreased systemic arterial blood pressure
Aspect: biological process
Evidence codes: IMP mutant phenotype

Genes annotated directly (1):
- Adra1b (adrenergic receptor, alpha 1b): acts upstream of or within, IMP PMID:9326654
